GOBP_INTERLEUKIN_1_ALPHA_PRODUCTION
Mus musculus, MSigDB 2026.2.Mm, GO biological process

interleukin-1 alpha production

Exact source: GO:0032610

Members (14):
- Calca (calcitonin/calcitonin-related polypeptide, alpha)
- Casp1 (caspase 1)
- Ccl20 (C-C motif chemokine ligand 20)
- Cx3cl1 (C-X3-C motif chemokine ligand 1)
- Il16 (interleukin 16)
- Il1r2 (interleukin 1 receptor, type II)
- Isl1 (ISL1 transcription factor, LIM/homeodomain)
- Nlrp10 (NLR family, pyrin domain containing 10)
- P2rx7 (purinergic receptor P2X, ligand-gated ion channel, 7)
- Panx1 (pannexin 1)
- Ptger2 (prostaglandin E receptor 2 (subtype EP2))
- Ptger4 (prostaglandin E receptor 4 (subtype EP4))
- S100a13 (S100 calcium binding protein A13)
- Spag11a (sperm associated antigen 11A)
